# Glucose 1-phosphate

Organism: Homo sapiens
Source: Harmonizome dataset MW Enzyme Metabolite Associations
Set type: metabolite
Association: protein-metabolite associations from low-throughput or high-throughput metabolomics studies
Measurement: association by data aggregation

Genes (10):
- AGL (amylo-alpha-1,6-glucosidase and 4-alpha-glucanotransferase)
- ENPP1 (ectonucleotide pyrophosphatase/phosphodiesterase 1)
- GALT (galactose-1-phosphate uridylyltransferase)
- PGM1 (phosphoglucomutase 1)
- PGM2 (phosphoglucomutase 2)
- PGM2L1 (phosphoglucomutase 2 like 1)
- PYGB (glycogen phosphorylase B)
- PYGL (glycogen phosphorylase L)
- PYGM (glycogen phosphorylase, muscle associated)
- UGP2 (UDP-glucose pyrophosphorylase 2)

Link: https://www.kegg.jp/entry/C00103
